# osmolarity-sensing monoatomic cation channel activity

Organism: Mus musculus
Source: Gene Ontology annotations
Aspect: molecular function
Evidence codes: IDA direct assay; IEA electronic annotation; ISO sequence orthology

Enables the transmembrane transfer of a monoatomic cation by a channel that opens when a change in the osmolarity occurs in the extracellular space of the cell in which the cation channel resides.

Genes annotated directly (6):
- Pkd2l1 (polycystic kidney disease 2-like 1): enables, IDA (has input calcium(2+); has output calcium(2+)) PMID:15548533
- Scn7a (sodium channel, voltage-gated, type VII, alpha): enables, IDA (has input sodium(1+)) PMID:11992118; ISO; IEA
- Tmem63a (transmembrane protein 63a): enables, IDA PMID:27045885
- Tmem63b (transmembrane protein 63b): enables, IDA PMID:27045885; IDA PMID:31243992; IDA PMID:32375046; IDA PMID:38172113; 2 more
- Tmem63c (transmembrane protein 63c): enables, IDA PMID:27045885
- Trpa1 (transient receptor potential cation channel, subfamily A, member 1): enables, ISO; IEA

Identifier: GO:1990760
Parent terms: is a osmosensor activity; is a monoatomic cation channel activity; is a gated channel activity
